Organism: Rattus norvegicus
Source: Gene Ontology annotations
Aspect: molecular function
Evidence codes: IDA direct assay; IEA electronic annotation; ISO sequence orthology

Genes annotated directly (1):
- Cygb (cytoglobin): enables, IDA PMID:28393874; IEA; ISO

GO term: nitric oxide dioxygenase activity, heme protein as donor
Catalysis of the reaction: Fe(II)-heme b-[protein] + nitric oxide + O2 = Fe(III)-heme b-[protein] + nitrate.
Identifier: GO:0141118
Parent terms: is a oxidoreductase activity, acting on a heme group of donors
